retinitis pigmentosa 13
Homo sapiens, Rat Genome Database disease ontology annotations

A retinitis pigmentosa that has material basis in mutations in the PRPF8 gene on chromosome 17p13.3.

Identifier: DOID:0110403
Synonyms: PRPF8-RELATED CONDITION; PRPF8-RELATED DISORDER; RP13
Parent terms: is a autosomal dominant disease; is a retinitis pigmentosa
Evidence codes: EXP inferred from experiment; IAGP association of genotype and phenotype; ISS sequence or structural similarity

Genes annotated directly (2):
- CRB1 (crumbs cell polarity complex component 1): IAGP from ClinVar PMID:16936081
- PRPF8 (pre-mRNA processing factor 8): EXP from CTD; IAGP from ClinVar; IAGP from OMIM; 6 more
